competitive fitness: decreased (part 5 of 27)
Saccharomyces cerevisiae S288C, Saccharomyces Genome Database phenotype annotations

The ability of a mutant strain to grow or survive under conditions of direct competition with wild type or other mutants.

Child terms with annotated genes: competitive fitness: decreased (ethanol) (1102); competitive fitness: decreased (nystatin) (126); competitive fitness: decreased (sodium chloride) (94); competitive fitness: decreased (galactose) (20); competitive fitness: decreased (glucitol) (15)

Genes whose perturbation gives this phenotype, continued:
- CTK1 (cyclin-dependent serine/threonine protein kinase CTK1): null, homozygous diploid, competitive growth, YPD, Relative fitness score: 0.923 PMID:15716499; null, competitive growth, minimal medium, Relative fitness score: 0.627 PMID:18622397; null, homozygous diploid, competitive growth, YPD PMID:23103169; 4 more
- CTK3: null, homozygous diploid, competitive growth, YPD, Relative fitness score: 0.883 PMID:15716499; null, competitive growth, minimal medium, Relative fitness score: 0.99 PMID:18622397; null, homozygous diploid, competitive growth, YPD PMID:23103169; 4 more
- CTL1 (polynucleotide 5'-phosphatase): null, competitive growth, minimal medium, Relative fitness score: 0.994 PMID:18622397; null, homozygous diploid, competitive growth, synthetic complete medium (SC) PMID:23103169
- CTM1: null, competitive growth, minimal medium, Relative fitness score: 0.962 PMID:18622397
- CTO1: null, competitive growth, minimal medium, Relative fitness score: 0.995 PMID:18622397
- CTP1: null, competitive growth, minimal medium, Relative fitness score: 0.94 PMID:18622397; null, homozygous diploid, competitive growth, glycerol medium (YPG) PMID:23103169; null, homozygous diploid, competitive growth, rich medium (YPD) w/6% ethanol (ETH) PMID:23103169; 1 more
- CTR1: null, homozygous diploid, competitive growth, YPD, Relative fitness score: 0.896 PMID:15716499; null, homozygous diploid, competitive growth, YPD (16 h) PMID:16738548; null, competitive growth, minimal medium, Relative fitness score: 0.933 PMID:18622397; 4 more
- CTR86: reduction of function, competitive growth, minimal medium, Relative fitness score: 0.994 PMID:18622397
- CTS1: null, systematic mutation set, synthetic complete medium (SC) PMID:12140549; null, systematic mutation set, synthetic medium (synthetic complete - thr medium) PMID:12140549; null, competitive growth, minimal medium, Relative fitness score: 0.981 PMID:18622397
- CTT1: null, competitive growth, minimal medium, Relative fitness score: 0.998 PMID:18622397
- CUB1: null, competitive growth, minimal medium, Relative fitness score: 0.862 PMID:18622397; null, homozygous diploid, competitive growth, glycerol medium (YPG) PMID:23103169; null, homozygous diploid, competitive growth, synthetic complete medium (SC) PMID:23103169; 1 more
- CUE1: null, homozygous diploid, competitive growth, synthetic oak exudate medium (OAK) PMID:23103169
- CUE2: null, competitive growth, minimal medium, Relative fitness score: 0.999 PMID:18622397
- CUE3: null, competitive growth, minimal medium, Relative fitness score: 0.738 PMID:18622397
- CUE4 (Cue4p): null, competitive growth, minimal medium, Relative fitness score: 0.992 PMID:18622397
- CUE5: null, homozygous diploid, competitive growth, conditions that mimic Phase II of a batch fermentation (equi PMID:24040173
- CUL3: null, competitive growth, minimal medium, Relative fitness score: 0.99 PMID:18622397
- CUP2: null, competitive growth, minimal medium, Relative fitness score: 0.998 PMID:18622397
- CUP9: null, competitive growth, minimal medium, Relative fitness score: 0.966 PMID:18622397
- CUR1: null, competitive growth, minimal medium, Relative fitness score: 0.997 PMID:18622397
- CUS2: null, competitive growth, minimal medium, Relative fitness score: 0.976 PMID:18622397
- CUZ1 (Cuz1p): null, competitive growth, minimal medium, Relative fitness score: 0.998 PMID:18622397
- CVM1: null, competitive growth, minimal medium, Relative fitness score: 0.997 PMID:18622397; null, homozygous diploid, competitive growth, synthetic oak exudate medium (OAK) PMID:23103169
- CVM2: null, homozygous diploid, competitive growth, synthetic oak exudate medium (OAK) PMID:23103169
- CWC15: null, systematic mutation set, synthetic medium (synthetic complete - thr medium) PMID:12140549; null, competitive growth, minimal medium, Relative fitness score: 0.961 PMID:18622397; null, homozygous diploid, competitive growth, glycerol medium (YPG) PMID:23103169; 1 more
- CWC21: null, competitive growth, minimal medium, Relative fitness score: 0.988 PMID:18622397; null, homozygous diploid, competitive growth, synthetic oak exudate medium (OAK) PMID:23103169
- CWC22: reduction of function, competitive growth, minimal medium, Relative fitness score: 0.999 PMID:18622397
- CWC24: reduction of function, competitive growth, minimal medium, Relative fitness score: 0.990 PMID:18622397
- CWC25: reduction of function, competitive growth, minimal medium, Relative fitness score: 0.962 PMID:18622397
- CWC27 (putative peptidylprolyl isomerase CWC27): null, homozygous diploid, competitive growth, synthetic oak exudate medium (OAK) PMID:23103169
- CWH41: null, competitive growth, minimal medium, Relative fitness score: 0.993 PMID:18622397; null, homozygous diploid, competitive growth, glycerol medium (YPG) PMID:23103169; null, homozygous diploid, competitive growth, rich medium (YPD) w/6% ethanol (ETH) PMID:23103169; 1 more
- CWH43: null, competitive growth, minimal medium, Relative fitness score: 0.985 PMID:18622397; null, homozygous diploid, competitive growth, glycerol medium (YPG) PMID:23103169; null, homozygous diploid, competitive growth, rich medium (YPD) w/6% ethanol (ETH) PMID:23103169; 2 more
- CYB5: null, competitive growth, minimal medium, Relative fitness score: 0.993 PMID:18622397; null, homozygous diploid, competitive growth, glycerol medium (YPG) PMID:23103169; null, homozygous diploid, competitive growth, synthetic complete medium (SC) PMID:23103169
- CYC1: null, competitive growth, minimal medium, Relative fitness score: 0.994 PMID:18622397; null, homozygous diploid, competitive growth, glycerol medium (YPG) PMID:23103169; null, homozygous diploid, competitive growth, synthetic complete medium (SC) PMID:23103169
- CYC2: null, competitive growth, minimal medium, Relative fitness score: 0.989 PMID:18622397; null, homozygous diploid, competitive growth, glycerol medium (YPG) PMID:23103169; null, homozygous diploid, competitive growth, rich medium (YPD) w/6% ethanol (ETH) PMID:23103169
- CYC3: null, homozygous diploid, competitive growth, YPD, Relative fitness score: 0.944 PMID:15716499; null, homozygous diploid, competitive growth, glycerol medium (YPG) PMID:23103169; null, homozygous diploid, competitive growth, rich medium (YPD) w/6% ethanol (ETH) PMID:23103169
- CYC8: null, homozygous diploid, competitive growth, YPD, Relative fitness score: 0.944 PMID:15716499; overexpression, competitive growth, decreased abundance within the barFLEX overexpression collection arrayed after 20 generations of poo PMID:23050238
- CYK3: null, homozygous diploid, competitive growth, YPD, Relative fitness score: 0.898 PMID:15716499; null, homozygous diploid, competitive growth, YPD (16 h) PMID:16738548; null, competitive growth, minimal medium, Relative fitness score: 0.88 PMID:18622397; 6 more
- CYM1: null, competitive growth, minimal medium, Relative fitness score: 0.999 PMID:18622397; overexpression, competitive growth, decreased abundance within the barFLEX overexpression collection arrayed after 20 generations of poo PMID:23050238; null, homozygous diploid, competitive growth, glycerol medium (YPG) PMID:23103169
- CYS3: null, homozygous diploid, competitive growth, YPD, Relative fitness score: 0.922 PMID:15716499; null, homozygous diploid, competitive growth, YPD (16 h) PMID:16738548
- CYS4: null, homozygous diploid, competitive growth, YPD, Relative fitness score: 0.938 PMID:15716499; null, homozygous diploid, competitive growth, YPD (16 h) PMID:16738548; null, homozygous diploid, competitive growth, YPD PMID:23103169; 4 more
- CYT1: null, homozygous diploid, competitive growth, YPD, Relative fitness score: 0.958 PMID:15716499; null, competitive growth, minimal medium, Relative fitness score: 0.952 PMID:18622397; null, homozygous diploid, competitive growth, YPD PMID:23103169; 4 more
- CYT2: null, competitive growth, minimal medium, Relative fitness score: 0.953 PMID:18622397; null, homozygous diploid, competitive growth, YPD PMID:23103169; null, homozygous diploid, competitive growth, glycerol medium (YPG) PMID:23103169; 2 more
- DAD2: reduction of function, competitive growth, minimal medium, Relative fitness score: 0.873 PMID:18622397
- DAL80: null, competitive growth, minimal medium, Relative fitness score: 0.961 PMID:18622397
- DAL81: null, systematic mutation set, alkaline conditions (pH 8) PMID:12140549; null, systematic mutation set, synthetic complete medium (SC) PMID:12140549; null, systematic mutation set, synthetic medium (minimal +his/leu/ura medium) PMID:12140549; 2 more
- DAL82: null, systematic mutation set, alkaline conditions (pH 8) PMID:12140549; null, homozygous diploid, competitive growth, YPD PMID:23103169; null, homozygous diploid, competitive growth, glycerol medium (YPG) PMID:23103169; 2 more
- DAM1: reduction of function, competitive growth, minimal medium, Relative fitness score: 0.998 PMID:18622397
- DAP1: null, competitive growth, minimal medium, Relative fitness score: 0.994 PMID:18622397
- DAP2: null, competitive growth, minimal medium, Relative fitness score: 0.954 PMID:18622397; null, homozygous diploid, competitive growth, conditions that mimic Phase II of a batch fermentation (equi PMID:24040173
- DAS2: null, homozygous diploid, competitive growth, YPD, Relative fitness score: 0.969 PMID:15716499; null, competitive growth, minimal medium, Relative fitness score: 0.992 PMID:18622397; null, homozygous diploid, competitive growth, YPD PMID:23103169; 2 more
- DAT1: null, homozygous diploid, competitive growth, rich medium (YPD) w/6% ethanol (ETH) PMID:23103169; null, homozygous diploid, competitive growth, synthetic complete medium (SC) PMID:23103169
- DBF2: null, homozygous diploid, competitive growth, YPD, Relative fitness score: 0.961 PMID:15716499; null, homozygous diploid, competitive growth, YPD (16 h) PMID:16738548; null, competitive growth, minimal medium, Relative fitness score: 0.976 PMID:18622397; 4 more
- DBP2: reduction of function, competitive growth, minimal medium, Relative fitness score: 0.996 PMID:18622397
- DBP3: null, homozygous diploid, competitive growth, YPD, Relative fitness score: 0.892 PMID:15716499; null, homozygous diploid, competitive growth, YPD (16 h) PMID:16738548; null, competitive growth, minimal medium, Relative fitness score: 0.888 PMID:18622397; 7 more
- DBP5: reduction of function, competitive growth, minimal medium, Relative fitness score: 0.978 PMID:18622397
- DBP7: null, homozygous diploid, competitive growth, YPD, Relative fitness score: 0.896 PMID:15716499; null, homozygous diploid, competitive growth, YPD PMID:23103169; null, homozygous diploid, competitive growth, glycerol medium (YPG) PMID:23103169; 3 more
- DBR1: null, competitive growth, minimal medium, Relative fitness score: 0.868 PMID:18622397; null, homozygous diploid, competitive growth, YPD PMID:23103169; null, homozygous diploid, competitive growth, glycerol medium (YPG) PMID:23103169; 3 more
- DCC1: null, homozygous diploid, competitive growth, YPD, Relative fitness score: 0.877 PMID:15716499; null, homozygous diploid, competitive growth, YPD (16 h) PMID:16738548; null, competitive growth, minimal medium, Relative fitness score: 0.863 PMID:18622397; 5 more
- DCI1: null, competitive growth, minimal medium, Relative fitness score: 0.996 PMID:18622397
- DCK1 (guanine nucleotide exchange factor DCK1): overexpression, competitive growth, decreased abundance within the barFLEX overexpression collection arrayed after 20 generations of poo PMID:23050238; null, homozygous diploid, competitive growth, rich medium (YPD) w/6% ethanol (ETH) PMID:23103169; null, homozygous diploid, competitive growth, synthetic complete medium (SC) PMID:23103169; 1 more
- DCN1: null, homozygous diploid, competitive growth, synthetic oak exudate medium (OAK) PMID:23103169
- DCP1: reduction of function, competitive growth, minimal medium, Relative fitness score: 0.842 PMID:18622397
- DCP2: null, heterozygous diploid, competitive growth, YPD, Relative fitness score: 0.973 PMID:15716499
- DCR2: null, homozygous diploid, competitive growth, synthetic oak exudate medium (OAK) PMID:23103169
- DCS1: null, homozygous diploid, competitive growth, YPD, Relative fitness score: 0.802 PMID:15716499; null, competitive growth, minimal medium, Relative fitness score: 0.968 PMID:18622397; null, homozygous diploid, competitive growth, YPD PMID:23103169; 4 more
- DCS2: null, competitive growth, minimal medium, Relative fitness score: 0.985 PMID:18622397
- DCV1: null, competitive growth, minimal medium, Relative fitness score: 0.996 PMID:18622397
- DCW1: null, competitive growth, minimal medium, Relative fitness score: 0.992 PMID:18622397; null, homozygous diploid, competitive growth, glycerol medium (YPG) PMID:23103169; null, homozygous diploid, competitive growth, conditions that mimic Phase II of a batch fermentation (equi PMID:24040173
- DDC1: null, competitive growth, minimal medium, Relative fitness score: 0.994 PMID:18622397; null, homozygous diploid, competitive growth, synthetic complete medium (SC) PMID:23103169
- DDE1: null, homozygous diploid, competitive growth, synthetic oak exudate medium (OAK) PMID:23103169
- DDI1: overexpression, competitive growth, decreased abundance within the barFLEX overexpression collection arrayed after 20 generations of poo PMID:23050238
- DDL1: null, competitive growth, minimal medium, Relative fitness score: 0.994 PMID:18622397; null, homozygous diploid, competitive growth, glycerol medium (YPG) PMID:23103169
- DDR2: null, homozygous diploid, competitive growth, synthetic oak exudate medium (OAK) PMID:23103169
- DEF1: null, heterozygous diploid, competitive growth, YPD, Relative fitness score: 0.975 PMID:15716499; null, homozygous diploid, competitive growth, YPD, Relative fitness score: 0.856 PMID:15716499; null, homozygous diploid, competitive growth, YPD PMID:23103169; 4 more
- DEG1: null, homozygous diploid, competitive growth, YPD, Relative fitness score: 0.848 PMID:15716499; null, homozygous diploid, competitive growth, YPD (16 h) PMID:16738548; null, competitive growth, minimal medium, Relative fitness score: 0.686 PMID:18622397; 4 more
- DEP1: null, competitive growth, minimal medium, Relative fitness score: 0.949 PMID:18622397; null, homozygous diploid, competitive growth, YPD PMID:23103169; null, homozygous diploid, competitive growth, glycerol medium (YPG) PMID:23103169; 2 more
- DET1: null, competitive growth, minimal medium, Relative fitness score: 0.994 PMID:18622397
- DFG10: null, competitive growth, minimal medium, Relative fitness score: 0.942 PMID:18622397
- DFG16: null, competitive growth, minimal medium, Relative fitness score: 0.906 PMID:18622397; null, homozygous diploid, competitive growth, glycerol medium (YPG) PMID:23103169; null, homozygous diploid, competitive growth, rich medium (YPD) w/6% ethanol (ETH) PMID:23103169; 1 more
- DFG5: null, systematic mutation set, alkaline conditions (pH 8) PMID:12140549; null, competitive growth, minimal medium, Relative fitness score: 0.998 PMID:18622397; null, homozygous diploid, competitive growth, glycerol medium (YPG) PMID:23103169
- DFP1: null, competitive growth, minimal medium, Relative fitness score: 0.997 PMID:18622397
- DFP2: null, competitive growth, minimal medium, Relative fitness score: 0.917 PMID:18622397; null, homozygous diploid, competitive growth, rich medium (YPD) w/6% ethanol (ETH) PMID:23103169
- DFP3: null, systematic mutation set, synthetic complete medium (SC) PMID:12140549; null, competitive growth, minimal medium, Relative fitness score: 0.966 PMID:18622397
- DFP4: null, homozygous diploid, competitive growth, glycerol medium (YPG) PMID:23103169; null, homozygous diploid, competitive growth, rich medium (YPD) w/6% ethanol (ETH) PMID:23103169
- DGA1: null, competitive growth, minimal medium, Relative fitness score: 0.987 PMID:18622397; null, homozygous diploid, competitive growth, synthetic oak exudate medium (OAK) PMID:23103169
- DGK1: null, competitive growth, minimal medium, Relative fitness score: 0.964 PMID:18622397; null, homozygous diploid, competitive growth, synthetic complete medium (SC) PMID:23103169
- DGR2: null, homozygous diploid, competitive growth, glycerol medium (YPG) PMID:23103169; null, homozygous diploid, competitive growth, synthetic oak exudate medium (OAK) PMID:23103169
- DHH1: null, homozygous diploid, competitive growth, YPD, Relative fitness score: 0.815 PMID:15716499; null, homozygous diploid, competitive growth, YPD (16 h) PMID:16738548; null, homozygous diploid, competitive growth, YPD PMID:23103169; 4 more
- DHR2: reduction of function, competitive growth, minimal medium, Relative fitness score: 0.997 PMID:18622397
- DIA1: null, competitive growth, minimal medium, Relative fitness score: 0.99 PMID:18622397; null, homozygous diploid, competitive growth, rich medium (YPD) w/6% ethanol (ETH) PMID:23103169; null, homozygous diploid, competitive growth, synthetic complete medium (SC) PMID:23103169
- DIA2: null, homozygous diploid, competitive growth, YPD, Relative fitness score: 0.93 PMID:15716499; null, competitive growth, minimal medium, Relative fitness score: 0.72 PMID:18622397; null, homozygous diploid, competitive growth, YPD PMID:23103169; 4 more
- DIA3: null, competitive growth, minimal medium, Relative fitness score: 0.962 PMID:18622397
- DIA4: null, heterozygous diploid, competitive growth, YPD, Relative fitness score: 0.969 PMID:15716499; null, homozygous diploid, competitive growth, YPD, Relative fitness score: 0.753 PMID:15716499; null, homozygous diploid, competitive growth, YPD PMID:23103169; 4 more
- DIB1: reduction of function, competitive growth, minimal medium, Relative fitness score: 0.844 PMID:18622397
- DIC1: null, homozygous diploid, competitive growth, rich medium (YPD) w/6% ethanol (ETH) PMID:23103169
- DID2: null, competitive growth, minimal medium, Relative fitness score: 0.93 PMID:18622397; null, homozygous diploid, competitive growth, glycerol medium (YPG) PMID:23103169; null, homozygous diploid, competitive growth, rich medium (YPD) w/6% ethanol (ETH) PMID:23103169; 2 more
- DID4: null, homozygous diploid, competitive growth, YPD PMID:23103169; null, homozygous diploid, competitive growth, glycerol medium (YPG) PMID:23103169; null, homozygous diploid, competitive growth, rich medium (YPD) w/6% ethanol (ETH) PMID:23103169; 2 more
- DIE2: null, homozygous diploid, competitive growth, rich medium (YPD) w/6% ethanol (ETH) PMID:23103169; null, homozygous diploid, competitive growth, synthetic complete medium (SC) PMID:23103169; null, homozygous diploid, competitive growth, synthetic oak exudate medium (OAK) PMID:23103169
- DIG1: null, systematic mutation set, alkaline conditions (pH 8) PMID:12140549; null, homozygous diploid, competitive growth, glycerol medium (YPG) PMID:23103169; null, homozygous diploid, competitive growth, rich medium (YPD) w/6% ethanol (ETH) PMID:23103169
- DIM1: reduction of function, competitive growth, minimal medium, Relative fitness score: 0.945 PMID:18622397
- DIP5: null, homozygous diploid, competitive growth, YPD (16 h) PMID:16738548; null, homozygous diploid, competitive growth, glycerol medium (YPG) PMID:23103169; null, homozygous diploid, competitive growth, rich medium (YPD) w/6% ethanol (ETH) PMID:23103169
- DIS3: null, heterozygous diploid, competitive growth, YPD, Relative fitness score: 0.95 PMID:15716499; reduction of function, competitive growth, minimal medium, Relative fitness score: 0.990 PMID:18622397
- DIT1 (Dit1p): null, homozygous diploid, competitive growth, YPD PMID:23103169; null, homozygous diploid, competitive growth, rich medium (YPD) w/6% ethanol (ETH) PMID:23103169; null, homozygous diploid, competitive growth, synthetic complete medium (SC) PMID:23103169; 1 more
- DIT2: null, competitive growth, minimal medium, Relative fitness score: 0.948 PMID:18622397
- DJP1 (Djp1p): null, homozygous diploid, competitive growth, glycerol medium (YPG) PMID:23103169; null, homozygous diploid, competitive growth, rich medium (YPD) w/6% ethanol (ETH) PMID:23103169
- DLS1 (Dls1p): null, competitive growth, minimal medium, Relative fitness score: 0.999 PMID:18622397; null, homozygous diploid, competitive growth, glycerol medium (YPG) PMID:23103169
- DLT1: null, competitive growth, minimal medium, Relative fitness score: 0.963 PMID:18622397; null, homozygous diploid, competitive growth, glycerol medium (YPG) PMID:23103169; null, homozygous diploid, competitive growth, synthetic complete medium (SC) PMID:23103169; 1 more
- DMA2: overexpression, competitive growth, decreased abundance within the barFLEX overexpression collection arrayed after 20 generations of poo PMID:23050238
- DMC1: null, competitive growth, minimal medium, Relative fitness score: 0.958 PMID:18622397
- DMO1: null, competitive growth, minimal medium, Relative fitness score: 0.985 PMID:18622397; null, homozygous diploid, competitive growth, glycerol medium (YPG) PMID:23103169; null, homozygous diploid, competitive growth, rich medium (YPD) w/6% ethanol (ETH) PMID:23103169
- DMO2: null, competitive growth, minimal medium, Relative fitness score: 0.99 PMID:18622397; null, homozygous diploid, competitive growth, glycerol medium (YPG) PMID:23103169; null, homozygous diploid, competitive growth, rich medium (YPD) w/6% ethanol (ETH) PMID:23103169
- DNA2: reduction of function, competitive growth, minimal medium, Relative fitness score: 0.994 PMID:18622397; overexpression, competitive growth, decreased abundance within the barFLEX overexpression collection arrayed after 20 generations of poo PMID:23050238
- DNF1: null, homozygous diploid, competitive growth, synthetic complete medium (SC) PMID:23103169; null, homozygous diploid, competitive growth, synthetic oak exudate medium (OAK) PMID:23103169
- DNF3: null, homozygous diploid, competitive growth, synthetic complete medium (SC) PMID:23103169
- DNL4: null, competitive growth, minimal medium, Relative fitness score: 0.996 PMID:18622397
- DNM1: null, competitive growth, minimal medium, Relative fitness score: 0.99 PMID:18622397; null, homozygous diploid, competitive growth, glycerol medium (YPG) PMID:23103169; null, homozygous diploid, competitive growth, rich medium (YPD) w/6% ethanol (ETH) PMID:23103169; 1 more
- DOA1: null, competitive growth, minimal medium, Relative fitness score: 0.948 PMID:18622397; null, homozygous diploid, competitive growth, YPD PMID:23103169; null, homozygous diploid, competitive growth, synthetic complete medium (SC) PMID:23103169; 1 more
- DOA4: null, homozygous diploid, competitive growth, YPD, Relative fitness score: 0.909 PMID:15716499; null, homozygous diploid, competitive growth, YPD PMID:23103169; null, homozygous diploid, competitive growth, glycerol medium (YPG) PMID:23103169; 3 more
- DOC1: null, homozygous diploid, competitive growth, YPD, Relative fitness score: 0.821 PMID:15716499; null, homozygous diploid, competitive growth, YPD PMID:23103169; null, homozygous diploid, competitive growth, glycerol medium (YPG) PMID:23103169; 3 more
- DOM34: null, competitive growth, minimal medium, Relative fitness score: 0.896 PMID:18622397; null, homozygous diploid, competitive growth, YPD PMID:23103169; null, homozygous diploid, competitive growth, glycerol medium (YPG) PMID:23103169; 4 more
- DON1 (Don1p): null, competitive growth, minimal medium, Relative fitness score: 0.95 PMID:18622397
- DOP1: reduction of function, competitive growth, minimal medium, Relative fitness score: 0.994 PMID:18622397
- DOT5: null, competitive growth, minimal medium, Relative fitness score: 0.98 PMID:18622397
- DOT6: null, homozygous diploid, competitive growth, glycerol medium (YPG) PMID:23103169; null, homozygous diploid, competitive growth, rich medium (YPD) w/6% ethanol (ETH) PMID:23103169
- DPB3: null, homozygous diploid, competitive growth, YPD, Relative fitness score: 0.953 PMID:15716499; null, homozygous diploid, competitive growth, YPD (16 h) PMID:16738548; null, competitive growth, minimal medium, Relative fitness score: 0.972 PMID:18622397; 2 more
- DPB4: null, homozygous diploid, competitive growth, YPD, Relative fitness score: 0.966 PMID:15716499; null, homozygous diploid, competitive growth, YPD (16 h) PMID:16738548; null, competitive growth, minimal medium, Relative fitness score: 0.973 PMID:18622397
- DPC25: null, competitive growth, minimal medium, Relative fitness score: 0.982 PMID:18622397
- DPH1: null, homozygous diploid, competitive growth, YPD, Relative fitness score: 0.938 PMID:15716499; null, homozygous diploid, competitive growth, YPD (16 h) PMID:16738548; null, competitive growth, minimal medium, Relative fitness score: 0.959 PMID:18622397
- DPH2: null, competitive growth, minimal medium, Relative fitness score: 0.955 PMID:18622397; null, homozygous diploid, competitive growth, rich medium (YPD) w/6% ethanol (ETH) PMID:23103169; null, homozygous diploid, competitive growth, synthetic complete medium (SC) PMID:23103169; 2 more
- DPH5 (diphthine synthase): null, competitive growth, minimal medium, Relative fitness score: 0.961 PMID:18622397; null, homozygous diploid, competitive growth, rich medium (YPD) w/6% ethanol (ETH) PMID:23103169; null, homozygous diploid, competitive growth, synthetic complete medium (SC) PMID:23103169; 2 more
- DPH6: null, homozygous diploid, competitive growth, YPD, Relative fitness score: 0.965 PMID:15716499; null, competitive growth, minimal medium, Relative fitness score: 0.947 PMID:18622397; null, homozygous diploid, competitive growth, rich medium (YPD) w/6% ethanol (ETH) PMID:23103169; 2 more
- DPL1: null, competitive growth, minimal medium, Relative fitness score: 0.965 PMID:18622397; null, homozygous diploid, competitive growth, synthetic complete medium (SC) PMID:23103169; null, homozygous diploid, competitive growth, synthetic oak exudate medium (OAK) PMID:23103169
- DPM1: reduction of function, competitive growth, minimal medium, Relative fitness score: 0.999 PMID:18622397
- DPP1: null, competitive growth, minimal medium, Relative fitness score: 0.991 PMID:18622397
- DRE2: reduction of function, competitive growth, minimal medium, Relative fitness score: 0.996 PMID:18622397
- DRS2: null, systematic mutation set, alkaline conditions (pH 8) PMID:12140549; null, systematic mutation set, synthetic medium (minimal +his/leu/ura medium) PMID:12140549; null, homozygous diploid, competitive growth, YPD, Relative fitness score: 0.944 PMID:15716499; 6 more
- DSC2: null, competitive growth, minimal medium, Relative fitness score: 0.997 PMID:18622397
- DSD1: null, competitive growth, minimal medium, Relative fitness score: 0.824 PMID:18622397
- DSE1: null, competitive growth, minimal medium, Relative fitness score: 0.996 PMID:18622397
- DSE2: null, competitive growth, minimal medium, Relative fitness score: 0.989 PMID:18622397
- DSE3 (Dse3p): null, competitive growth, minimal medium, Relative fitness score: 0.997 PMID:18622397; null, homozygous diploid, competitive growth, synthetic oak exudate medium (OAK) PMID:23103169
- DSF2: null, competitive growth, minimal medium, Relative fitness score: 0.955 PMID:18622397
- DSK2: null, homozygous diploid, competitive growth, glycerol medium (YPG) PMID:23103169
- DSN1 (MIND complex subunit DSN1): reduction of function, competitive growth, minimal medium, Relative fitness score: 0.987 PMID:18622397
- DSS1: null, homozygous diploid, competitive growth, YPD, Relative fitness score: 0.765 PMID:15716499; null, homozygous diploid, competitive growth, YPD (16 h) PMID:16738548; null, homozygous diploid, competitive growth, YPD PMID:23103169; 4 more
- DST1: null, competitive growth, minimal medium, Relative fitness score: 0.864 PMID:18622397; null, homozygous diploid, competitive growth, YPD PMID:23103169; null, homozygous diploid, competitive growth, glycerol medium (YPG) PMID:23103169; 4 more
- DTR1: null, competitive growth, minimal medium, Relative fitness score: 0.967 PMID:18622397; null, homozygous diploid, competitive growth, synthetic oak exudate medium (OAK) PMID:23103169
- DUF1: null, systematic mutation set, synthetic medium (synthetic complete - trp medium) PMID:12140549; null, competitive growth, minimal medium, Relative fitness score: 0.939 PMID:18622397; null, homozygous diploid, competitive growth, YPD PMID:23103169; 3 more
- DUG1: null, competitive growth, minimal medium, Relative fitness score: 0.973 PMID:18622397
- DUG2: null, competitive growth, minimal medium, Relative fitness score: 0.992 PMID:18622397; null, homozygous diploid, competitive growth, rich medium (YPD) w/6% ethanol (ETH) PMID:23103169; null, homozygous diploid, competitive growth, synthetic oak exudate medium (OAK) PMID:23103169
- DUN1: null, homozygous diploid, competitive growth, YPD, Relative fitness score: 0.951 PMID:15716499; null, homozygous diploid, competitive growth, YPD (16 h) PMID:16738548; null, competitive growth, minimal medium, Relative fitness score: 0.963 PMID:18622397; 5 more
- DUO1: reduction of function, competitive growth, minimal medium, Relative fitness score: 0.991 PMID:18622397; overexpression, competitive growth, decreased abundance within the barFLEX overexpression collection arrayed after 20 generations of poo PMID:23050238
- DUR12: null, homozygous diploid, competitive growth, glycerol medium (YPG) PMID:23103169; null, homozygous diploid, competitive growth, synthetic oak exudate medium (OAK) PMID:23103169; null, homozygous diploid, competitive growth, conditions that mimic Phase II of a batch fermentation (equi PMID:24040173
- DUR3: null, competitive growth, minimal medium, Relative fitness score: 0.942 PMID:18622397
- DUS1: null, homozygous diploid, competitive growth, YPD PMID:23103169
- DUT1: reduction of function, competitive growth, minimal medium, Relative fitness score: 0.991 PMID:18622397
- DYN1: null, competitive growth, minimal medium, Relative fitness score: 0.998 PMID:18622397; null, homozygous diploid, competitive growth, glycerol medium (YPG) PMID:23103169; null, homozygous diploid, competitive growth, rich medium (YPD) w/6% ethanol (ETH) PMID:23103169; 2 more
- DYN2: null, competitive growth, minimal medium, Relative fitness score: 0.998 PMID:18622397; null, homozygous diploid, competitive growth, rich medium (YPD) w/6% ethanol (ETH) PMID:23103169
